Organism: Mus musculus
Source: miEAA, miRWalk GO mature

microRNAs (9):
mmu-let-7b-5p mmu-miR-200a-3p mmu-miR-9-5p mmu-miR-324-3p mmu-miR-15a-5p mmu-miR-122-5p mmu-miR-425-5p mmu-miR-26a-5p mmu-miR-17-5p

microRNA set: GO0007398 ectoderm development
